Cafe au lait spots multiple
Homo sapiens, Enrichr library Rare Diseases AutoRIF Gene Lists

Set type: genes associated with a disease
Resource: https://amp.pharm.mssm.edu/geneshot/

Genes (97):
- RYR1 (ryanodine receptor 1)
- POLD1 (DNA polymerase delta 1, catalytic subunit)
- CD34 (CD34 molecule)
- LATS2 (large tumor suppressor kinase 2)
- CD19 (CD19 molecule)
- SHH (sonic hedgehog signaling molecule)
- MAP2K2 (mitogen-activated protein kinase kinase 2)
- FES (FES proto-oncogene, tyrosine kinase)
- GJB2 (gap junction protein beta 2)
- SRI (sorcin)
- C3 (complement C3)
- ADA (adenosine deaminase)
- LAMA2 (laminin subunit alpha 2)
- PMS1 (PMS1 homolog 1, mismatch repair system component)
- MSH2 (mutS homolog 2)
- THSD7A (thrombospondin type 1 domain containing 7A)
- PTEN (phosphatase and tensin homolog)
- RHEB (Ras homolog, mTORC1 binding)
- MUTYH (mutY DNA glycosylase)
- SHOC2 (SHOC2 leucine rich repeat scaffold protein)
- MEN1 (menin 1)
- MAP2K1 (mitogen-activated protein kinase kinase 1)
- SMARCB1 (SWI/SNF related BAF chromatin remodeling complex subunit B1)
- PTPN11 (protein tyrosine phosphatase non-receptor type 11)
- CAST (calpastatin)
- MTOR (mechanistic target of rapamycin kinase)
- CRB3 (crumbs cell polarity complex component 3)
- HP (haptoglobin)
- RAF1 (Raf-1 proto-oncogene, serine/threonine kinase)
- METRNL (meteorin like, glial cell differentiation regulator)
- ZBTB24 (zinc finger and BTB domain containing 24)
- APC (APC regulator of Wnt signaling pathway)
- RHO (rhodopsin)
- NF1 (neurofibromin 1)
- NF2 (NF2, moesin-ezrin-radixin like (MERLIN) tumor suppressor)
- MTM1 (myotubularin 1)
- PTPRK (protein tyrosine phosphatase receptor type K)
- ARC (activity regulated cytoskeleton associated protein)
- KITLG (KIT ligand)
- FGF9 (fibroblast growth factor 9)
- RBPJ (recombination signal binding protein for immunoglobulin kappa J region)
- MSN (moesin)
- MLH3 (mutL homolog 3)
- CCS (copper chaperone for superoxide dismutase)
- KRAS (KRas proto-oncogene, GTPase)
- TP53 (tumor protein p53)
- MAL (mal, T cell differentiation protein (MAL blood group))
- GAN (gigaxonin)
- NRAS (NRAS proto-oncogene, GTPase)
- SPRED1 (sprouty related EVH1 domain containing 1)
- GNAS (GNAS complex locus)
- CGA (glycoprotein hormones, alpha polypeptide)
- PMS2 (PMS1 homolog 2, mismatch repair system component)
- CYP19A1 (cytochrome P450 family 19 subfamily A member 1)
- RPE (ribulose-5-phosphate-3-epimerase)
- C2 (complement C2)
- FAP (fibroblast activation protein alpha)
- IGF1 (insulin like growth factor 1)
- FST (follistatin)
- MLH1 (mutL homolog 1)
- LZTR1 (leucine zipper like post translational regulator 1)
- MKI67 (marker of proliferation Ki-67)
- BCR (BCR activator of RhoGEF and GTPase)
- AMH (anti-Mullerian hormone)
- RYR3 (ryanodine receptor 3)
- LAT (linker for activation of T cells)
- MSH6 (mutS homolog 6)
- LGI2 (leucine rich repeat LGI family member 2)
- CCKAR (cholecystokinin A receptor)
- BRAF (B-Raf proto-oncogene, serine/threonine kinase)
- TGFBR2 (transforming growth factor beta receptor 2)
- KIN (Kin17 DNA and RNA binding protein)
- SOS1 (SOS Ras/Rac guanine nucleotide exchange factor 1)
- ACE (angiotensin I converting enzyme)
- UBC (ubiquitin C)
- IFT88 (intraflagellar transport 88)
- CBL (Cbl proto-oncogene)
- GFAP (glial fibrillary acidic protein)
- INHA (inhibin subunit alpha)
- SLC38A1 (solute carrier family 38 member 1)
- SPRED2 (sprouty related EVH1 domain containing 2)
- CD22 (CD22 molecule)
- POLE (DNA polymerase epsilon, catalytic subunit)
- IL6 (interleukin 6)
- KIT (KIT proto-oncogene, receptor tyrosine kinase)
- C5 (complement C5)
- GJB6 (gap junction protein beta 6)
- PICALM (phosphatidylinositol binding clathrin assembly protein)
- GJA3 (gap junction protein alpha 3)
- AXIN2 (axin 2)
- STIM2 (stromal interaction molecule 2)
- HRAS (HRas proto-oncogene, GTPase)
- C6 (complement C6)
- RYR2 (ryanodine receptor 2)
- FSCN1 (fascin actin-bundling protein 1)
- EDA (ectodysplasin A)
- RPH3AL (rabphilin 3A like (without C2 domains))
